Organism: Homo sapiens
Source: Enrichr library Jensen TISSUES
Set type: genes or proteins expressed in a tissue or cell type
Resource: http://tissues.jensenlab.org/

Genes (13):
- HSA-MIR-181A-3P
- FAM3B (FAM3 metabolism regulating signaling molecule B)
- MSL2 (MSL complex subunit 2)
- TBX6 (T-box transcription factor 6)
- PCNX1 (pecanex 1)
- OTX2 (orthodenticle homeobox 2)
- TWIST1 (twist family bHLH transcription factor 1)
- DDX42 (DEAD-box helicase 42)
- EVL (Enah/Vasp-like)
- SPRED3 (sprouty related EVH1 domain containing 3)
- CAD (carbamoyl-phosphate synthetase 2, aspartate transcarbamylase, and dihydroorotase)
- KLC2 (kinesin light chain 2)
- SH3D19 (SH3 domain containing 19)

Set: Blastoderm
